Organism: Caenorhabditis elegans
Source: WormEnrichr library Coexpression Predicted GO Biological Process 2018
Set type: genes predicted for the term from their co-expression with genes already linked to it

Genes (137):
- kin-16 (Receptor-like tyrosine-protein kinase kin-16)
- clp-4 (Calpain clp-4)
- ncr-1 (NPC intracellular cholesterol transporter 1 homolog 1)
- aex-1 (C2 domain-containing protein aex-1)
- ist-1 (IRS-type PTB domain-containing protein)
- kin-1 (cAMP-dependent protein kinase catalytic subunit)
- mdl-1 (Mad-like protein 1)
- snt-4 (C2 domain-containing protein)
- plc-1 (1-phosphatidylinositol 4,5-bisphosphate phosphodiesterase epsilon-1;Phosphoinositide phospholipase C)
- unc-9 (Innexin;Innexin unc-9)
- dlk-1 (Mitogen-activated protein kinase kinase kinase dlk-1)
- ZC190.4 (SAM domain-containing protein)
- mlk-1 (Mitogen-activated protein kinase kinase kinase mlk-1)
- C04E12.4 (PAW domain-containing protein)
- Y43C5A.3 (FIP (Fungus-Induced Protein) Related)
- unc-49 (Gamma-aminobutyric acid receptor subunit beta;Neur_chan_memb domain-containing protein;Neurotransmitter-gated ion-channel ligand-binding domain-containing protein;Neurotransmitter-gated ion-channel transmembrane domain-containing protein;uncharacterized protein)
- aqp-7 (Aquaporin-9)
- fbl-1 (Fibulin-1)
- glna-2 (Putative glutaminase 2;glutaminase)
- klu-2 (C2H2-type domain-containing protein)
- tpa-1 (Protein kinase C-like 1)
- unc-43 (Calcium/calmodulin-dependent protein kinase II association-domain domain-containing protein;Calcium/calmodulin-dependent protein kinase type II)
- F21D12.3 (Amino acid transporter transmembrane domain-containing protein)
- got-1.2 (Aspartate aminotransferase, cytoplasmic)
- R07E3.1 (Papain family cysteine protease;Pept_C1 domain-containing protein)
- vha-5 (V-type proton ATPase 116 kDa subunit a 2)
- kcc-2 (K+/Cl-Cotransporter)
- unc-36 (Voltage-dependent calcium channel unc-36)
- dop-5 (G-protein coupled receptors family 1 profile domain-containing protein)
- hlh-11 (Helix-loop-helix protein 11)
- snf-3 (Sodium- and chloride-dependent betaine transporter)
- mca-2 (Calcium-transporting ATPase)
- sma-4 (Dwarfin sma-4;MH2 domain-containing protein)
- tig-2 (TGF-beta family profile domain-containing protein)
- nlp-14 (Neuropeptide-Like Protein)
- mgl-2 (G-protein coupled receptors family 3 profile domain-containing protein)
- abts-3 (Bicarbonate transporter-like transmembrane domain-containing protein)
- cal-4 (EF-hand domain-containing protein)
- nhx-4 (Sodium/hydrogen exchanger)
- kcnl-2 (Calmodulin-binding domain-containing protein)
- unc-14 (RUN domain-containing protein)
- tni-4 (Troponin I 4)
- egl-10 (Regulator of G-protein signaling egl-10)
- sma-10 (Leucine-rich repeats and immunoglobulin-like domains protein sma-10)
- kin-2 (cAMP-dependent protein kinase regulatory subunit)
- ceh-18 (Homeobox protein ceh-18;POU domain protein)
- tom-1 (Lethal giant larvae homologue 2 domain-containing protein;V-SNARE coiled-coil homology domain-containing protein)
- acy-3 (adenylate cyclase)
- vhp-1 (Tyrosine-protein phosphatase vhp-1;protein-tyrosine-phosphatase)
- K07E1.1 (putative inactive acireductone dioxygenase 2)
- flp-3 (TPLGTMRF-amide)
- ckk-1 (Calcium/calmodulin-dependent protein kinase kinase)
- clip-1 (CAP-Gly domain-containing linker protein 1 homolog)
- ipp-5 (inositol-polyphosphate 5-phosphatase;putative type I inositol 1,4,5-trisphosphate 5-phosphatase)
- B0303.11 (Solute carrier family 12 protein B0303.11)
- jun-1 (BZIP domain-containing protein;Transcription factor jun-1)
- tat-2 (Phospholipid-transporting ATPase)
- ras-1 (R-RAS related)
- egl-8 (1-phosphatidylinositol 4,5-bisphosphate phosphodiesterase;1-phosphatidylinositol 4,5-bisphosphate phosphodiesterase beta egl-8;Phosphoinositide phospholipase C)
- twk-8 (Potassium channel domain-containing protein)
- lgc-50 (Ligand-gated ion channel 50)
- kgb-1 (GLH-binding kinase 1)
- tax-6 (Serine/threonine-protein phosphatase 2B catalytic subunit)
- mrp-1 (ABC-type glutathione-S-conjugate transporter)
- hif-1 (Hypoxia-inducible factor 1;PAS domain-containing protein)
- gpa-12 (Guanine nucleotide-binding protein alpha-12 subunit)
- cex-2 (Calexcitin-2)
- egl-15 (Myoblast growth factor receptor egl-15;receptor protein-tyrosine kinase)
- cal-2 (EF-hand domain-containing protein)
- sta-2 (Signal transducer and activator of transcription b)
- nac-3 (Sodium-dependent high-affinity dicarboxylate transporter 3)
- Y4C6B.2 (Amino acid transporter transmembrane domain-containing protein)
- let-23 (Receptor tyrosine-protein kinase let-23;receptor protein-tyrosine kinase)
- pxl-1 (Paxillin homolog 1)
- unc-58 (Potassium channel domain-containing protein;Uncoordinated protein 58)
- unc-82 (Protein kinase domain-containing protein)
- sod-4 (Extracellular superoxide dismutase;Superoxide dismutase)
- gpd-3 (Glyceraldehyde-3-phosphate dehydrogenase 3)
- prdh-1 (Proline dehydrogenase 1, mitochondrial)
- npr-28 (G-protein coupled receptors family 1 profile domain-containing protein)
- kin-29 (Serine/threonine-protein kinase kin-29)
- lin-18 (Inactive tyrosine-protein kinase RYK)
- twk-7 (TWiK family of potassium channels protein 7)
- flp-18 (SVPGVLRF-amide 3)
- pgp-11 (P-GlycoProtein related)
- lfe-2 (Inositol-trisphosphate 3-kinase homolog)
- C01C4.3 (Protein kinase domain-containing protein;Putative serine/threonine-protein kinase C01C4.3)
- jph-1 (Junctophilin-1)
- K07E3.4 (formate--tetrahydrofolate ligase)
- F26A3.4 (Protein-tyrosine-phosphatase)
- pde-1 (Phosphodiesterase;putative 3',5'-cyclic phosphodiesterase pde-1)
- swt-1 (Sugar transporter SWEET1)
- ace-2 (Carboxylic ester hydrolase)
- aat-5 (Amino Acid Transporter)
- sesn-1 (Sestrin homolog)
- trak-1 (HAP1 N-terminal domain-containing protein)
- gpcp-1 (Putative glycerophosphocholine phosphodiesterase GPCPD1 homolog 1)
- gtl-1 (TRPM SLOG domain-containing protein)
- slo-2 (RCK N-terminal domain-containing protein)
- pcp-1 (Putative serine protease pcp-1)
- marc-5 (RING-CH-type domain-containing protein)
- cyp-33C7 (CYtochrome P450 family)
- cpz-2 (cathepsin X)
- fbxl-1 (F-box/LRR-repeat protein fbxl-1)
- avr-15 (Ig-like domain-containing protein;Neurotransmitter-gated ion-channel transmembrane domain-containing protein)
- ccch-1 (C3H1-type domain-containing protein)
- mef-2 (MEF2 transcription factor homolog)
- egl-19 (Voltage-dependent L-type calcium channel subunit alpha)
- rbf-1 (Rabphilin-1)
- bar-1 (Beta-catenin/armadillo-related protein 1)
- lite-1 (High-energy light unresponsive protein 1)
- trk-1 (Protein kinase domain-containing protein)
- pgp-10 (P-GlycoProtein related)
- Y92H12A.2 (E3 ubiquitin-protein ligase;HECT-type E3 ubiquitin transferase)
- C37C3.12 (Pituitary tumor-transforming gene 1 protein-interacting protein)
- nkb-3 (Sodium/potassium-transporting ATPase subunit beta;putative sodium/potassium-transporting ATPase subunit beta-3)
- pdfr-1 (Calcitonin receptor-like protein 1)
- pept-3 (Peptide transporter 3)
- nlp-1 (Neuropeptide-like protein 1)
- camt-1 (Calmodulin-binding transcription activator homolog 1)
- slc-36.5 (Amino acid transporter transmembrane domain-containing protein)
- pde-4 (Phosphodiesterase;putative 3',5'-cyclic-AMP phosphodiesterase pde-4)
- sulp-7 (SLC26A/SulP transporter domain-containing protein;STAS domain-containing protein)
- saeg-1 (Suppressor of activated egl-4 protein 1)
- snt-5 (C2 domain-containing protein)
- ckr-2 (G-protein coupled receptors family 1 profile domain-containing protein)
- vamp-8 (V-SNARE coiled-coil homology domain-containing protein)
- flp-11 (SPLDEEDFAPESPLQ-amide)
- pah-1 (Phenylalanine-4-hydroxylase)
- ncx-4 (Sodium/calcium exchanger membrane region domain-containing protein)
- unc-13 (Phorbol ester/diacylglycerol-binding protein unc-13;Protein kinase C)
- Y70G10A.3 (Solute carrier organic anion transporter family member)
- catp-7 (Cation-transporting ATPase)
- gcy-28 (Receptor-type guanylate cyclase gcy-28)
- klf-1 (Kruppel-like factor 1)
- unc-103 (Cyclic nucleotide-binding domain-containing protein;Potassium voltage-gated channel unc-103)
- prk-1 (Serine/threonine-protein kinase 1)

Gene set: sulfate transport (GO:0008272)
